# tRNA (guanosine(9)-N1)-methyltransferase activity

Organism: Homo sapiens
Source: Gene Ontology annotations
Aspect: molecular function
Evidence codes: EXP inferred from experiment; IDA direct assay; IEA electronic annotation; IMP mutant phenotype

Catalysis of the reaction: guanosine9 in tRNA + S-adenosyl-L-methionine = H+ + N1-methylguanosine9 in tRNA + S-adenosyl-L-homocysteine.

Genes annotated directly (3):
- TRMT10A (tRNA methyltransferase 10A): enables, IDA PMID:23042678; EXP PMID:25053765; IMP PMID:32392304; IEA
- TRMT10B (tRNA methyltransferase 10B): enables, IDA PMID:23042678; IEA
- TRMT10C (tRNA methyltransferase 10C, mitochondrial RNase P subunit): enables, IDA (has input HSD17B10) PMID:23042678; IEA

Identifier: GO:0052905
Synonyms: tRNA (guanine(9)-N(1))-methyltransferase activity; tRNA (guanosine(9)-N(1))-methyltransferase activity; tRNA (guanosine(9)-N1-)-methyltransferase activity
Parent terms: is a tRNA (guanine) methyltransferase activity
